GO term: microtubule minus-end binding
Species: Bos taurus
Database: Gene Ontology annotations
Description: Binding to the minus end of a microtubule.
Identifier: GO:0051011
Parent terms: is a microtubule binding
Aspect: molecular function
Evidence codes: IBA biological aspect of ancestor; IEA electronic annotation

Genes annotated directly (4):
- HAUS4 (HAUS augmin like complex subunit 4): enables, IBA
- CAMSAP2 (calmodulin regulated spectrin associated protein family member 2): enables, IBA; IEA
- CAMSAP1 (calmodulin regulated spectrin associated protein 1): enables, IBA; IEA
- TUBGCP3 (tubulin gamma complex component 3): contributes to, IBA
